Niastella koreensis GR20-10: curated Gene Ontology annotations
Source: UniProt-GOA
Evidence codes: EXP inferred from experiment; IDA direct assay

2-oxoglutarate-dependent dioxygenase activity (molecular function, GO:0016706)
- Niako_2766 (L-lysine 4-hydroxylase): enables, IDA

catechol O-methyltransferase activity (molecular function, GO:0016206)
- Niako_0425 (Catechol O-methyltransferase): enables, EXP PMID:33596655
